GO term: dioxygenase activity
Species: Pseudomonas aeruginosa PAO1
Database: Gene Ontology annotations
Description: Catalysis of the incorporation of both atoms of molecular oxygen (O2) into the substrate.
Identifier: GO:0051213
Parent terms: is a oxidoreductase activity
Child terms with annotated genes: oxidoreductase activity, acting on single donors with incorporation of molecular oxygen, incorporation of two atoms of oxygen (17); 2-oxoglutarate-dependent dioxygenase activity (17); oxidoreductase activity, acting on paired donors, with incorporation or reduction of molecular oxygen, NAD(P)H as one donor, and incorporation of two atoms of oxygen into one donor (1)
Aspect: molecular function
Evidence codes: IBA biological aspect of ancestor; IEA electronic annotation; IMP mutant phenotype

Genes annotated directly (4):
- gtdA (gentisate 1,2-dioxygenase): enables, IEA
- PA2077 (hypothetical protein): enables, IMP PMID:24980978
- PA2839 (hypothetical protein): enables, IEA
- PA3306 (hypothetical protein): enables, IEA

Genes annotated directly: enables, IBA (4):
- pcaH (protocatechuate 3,4-dioxygenase subunit beta)
- PA1210 (quercetin 2,3-dioxygenase)
- pcaG (protocatechuate 3,4-dioxygenase subunit alpha)
- catA (catechol 1,2-dioxygenase)

Further genes annotated to more specific terms (28):
- PA4191 (iron/ascorbate oxidoreductase)
- PA1894 (hypothetical protein)
- PA2310 (hypothetical protein)
- PA2915 (hypothetical protein)
- PA1169 (arachidonate 15-lipoxygenase)
- tauD (taurine dioxygenase)
- ambC (protein AmbC)
- PA1213 (hypothetical protein)
- PA2602 (hypothetical protein)
- PA2418 (quercetin 2,3-dioxygenase)
- PA0310 (hypothetical protein)
- hmgA (homogentisate 1,2-dioxygenase)
- hpcB (homoprotocatechuate 2,3-dioxygenase)
- pvcB (paerucumarin biosynthesis protein PvcB)
- PA0194 (hypothetical protein)
- PA4515 (hydroxylase)
- PA0193 (hypothetical protein)
- hpd (4-hydroxyphenylpyruvate dioxygenase)
- PA1205 (quercetin 2,3-dioxygenase)
- PA1218 (hypothetical protein)
- PA0187 (hypothetical protein)
- PA1684 (acireductone dioxygenase)
- PA0147 (oxidoreductase)
- kynA (tryptophan 2,3-dioxygenase)
- ambD (protein AmbD)
- PA2630 (hypothetical protein)
- fhp (flavohemoprotein)
- PA3240 (quercetin 2,3-dioxygenase)
